Organism: Homo sapiens
Source: ChEA3 tissue library, adipose
Content: genes co-expressed with the factor in samples of this tissue

Co-expressed genes (300):
FGFR4, SPATA2L, CAMK2N2, RAB15, CSDC2, VAV2, XBP1, PAK4, ATP1A1, ACTG1, CTPS1, SARDH, ZNF598, TRIM28, SRF, KRT80, SLC39A14, SLC38A5, U2AF2, ARHGAP39, KCTD17, HNRNPAB, TNFRSF12A, SNRPB, PTBP1,
CLCF1, VARS1, DYNC2I2, C3orf52, BCAR1, WDR5, FGFR3, HM13, RELL2, TPRN, PPRC1, SACK1G, FLNC, KLF16, HNRNPF, SHB, PRPF19, PLP2, SLC7A5, PVR, MYLK2, CCNO, ADAT3, EIF5A, ERFE,
SRC, LMNB2, SLC7A1, ZFPM1, ELMO3, SUSD4, EIF4EBP1, SLC35A2, WRNIP1, UBE2S, LRRC59, KCNH2, EPS8L2, ACTB, CAPN15, SMARCB1, FKBP11, RAVER1, GMNN, SFRP5, CANT1, MAT2A, P4HB, VGF, DHX37,
KIF23, MANF, RASSF7, WDR1, NKX6-1, MIF, TACSTD2, TRABD, TCF3, PFN1, JPT1, IPO4, NCS1, RAP1GAP, RRBP1, ORAI1, DLG3, KPNA2, NXN, RRS1, INS-IGF2, UCK2, MYBBP1A, SPHK1, NIBAN2,
ERCC2, CDCA4, STT3A, KCTD15, AJUBA, TUBA1C, ITGB6, IER5L, EVA1A, ACOT7, CDC42EP1, TRIM54, TUBB4B, ELAVL1, NXT1, ERICH5, TRAF4, USP43, PDLIM4, LRRC8A, WHRN, EIF4A3, MELK, HMGB3, DIAPH3,
KRT18, SKA3, PRRC2A, KHSRP, CCDC110, WDR4, RBM10, PKMYT1, DOT1L, RP5-1187M17.10, CEP55, CLDN3, LRRC42, NHSL3, MEN1, NRTN, GPSM1, ESRP1, CENPA, CBARP, CAVIN4, CTNND2, PPP5C, CARM1, CENPF,
MAT1A, CAPN1, RANGAP1, PIMREG, COMTD1, SCN5A, SACK1H, CRYBA2, SH2B2, CFL1, RAB17, HNRNPM, SYT8, TEDC2, RAD54L, DNAJC12, SH3BP4, KIFC1, DNMT1, ESRP2, ITGA5, EIF3B, NUF2, SLC35F3, GMEB2,
RAD51, NECTIN1, PLCB3, SPTBN2, H2AZ1, WRAP53, FOXA2, CDCA8, NOTUM, DAP, KDF1, CHSY1, ALYREF, CENPO, GNB2, FAM222A, CKS2, HEYL, RAB25, KIF18A, LLGL2, GATAD2A, ZNF668, PAFAH1B3, SEC61A1,
AURKA, CNNM4, ATP2A2, GPRIN1, PUF60, UBE2T, TK1, NOLC1, GOT2, NAB2, CKAP4, RBP1, SCRIB, DNAAF5, FHL3, KRT87P, HKDC1, RTKN, PYCR1, IRAK1, POLD1, SYDE1, KIF2C, CAD, EMID1,
FAM120A, BUB1, PROM1, NTMT1, ABHD17C, SACK1D, PBK, PPM1J, TEAD3, ZDHHC5, CCNB2, CDC6, DSP, MICAL2, ADAM19, FBXL8, ARSI, PTPA, SDF2L1, PKP3, UBE2C, DERL3, BCKDK, TGFB1I1, PPM1G,
CYP27B1, ANKRD2, CDC25A, ZNF732, HIRA, SBNO2, LARGE2, EFTUD2, ARFGAP1, TMSB15A, ARHGEF18, CLSTN1, LRRC73, FSCN2, NPM2, CSRP1, TTK, HNRNPA0, CCNA2, SOX8, ZNF367, HJURP, TROAP, DDX39A, CKAP2L,
CENPM, KCTD5, DDOST, EMD, KISS1, BICD2, EGF, ENKD1, GINS2, FOSL1, C1QL4, PCSK1N, TECPR1, PTTG1, NACC1, SEMA4B, NOL6, GRB7, KIF15, NOB1, E2F1, ANLN, IER5, LMNB1, RCC2

Transcription factor: TEAD4 (TEA domain transcription factor 4)
